Compound: (-)-Bicuculline methbromide, 1(S), 9(R)
Species: Homo sapiens
Database: DSigDB
Evidence: PubChem bioassay activity

Targets (1):
- ARRB1 (arrestin beta 1)
